Regulation Of Apoptosis R-HSA-169911
Homo sapiens, Enrichr library Reactome 2022

Set type: genes taking part in a curated pathway
Resource: https://reactome.org/download-data

Genes (52):
- PSMB1 (proteasome 20S subunit beta 1)
- UBC (ubiquitin C)
- PSMC3 (proteasome 26S subunit, ATPase 3)
- PSMF1 (proteasome inhibitor subunit 1)
- PSMA3 (proteasome 20S subunit alpha 3)
- PSMD6 (proteasome 26S subunit, non-ATPase 6)
- PSMB2 (proteasome 20S subunit beta 2)
- PSMA6 (proteasome 20S subunit alpha 6)
- PSMA5 (proteasome 20S subunit alpha 5)
- PSME4 (proteasome activator subunit 4)
- PSMB8 (proteasome 20S subunit beta 8)
- UBA52 (ubiquitin A-52 residue ribosomal protein fusion product 1)
- PSMD3 (proteasome 26S subunit, non-ATPase 3)
- RPS27A (ribosomal protein S27a)
- PKN2 (protein kinase N2)
- PSME3 (proteasome activator subunit 3)
- PSMC5 (proteasome 26S subunit, ATPase 5)
- PSMD9 (proteasome 26S subunit, non-ATPase 9)
- PSMD5 (proteasome 26S subunit, non-ATPase 5)
- PSMC2 (proteasome 26S subunit, ATPase 2)
- PSME1 (proteasome activator subunit 1)
- PSMB3 (proteasome 20S subunit beta 3)
- PSME2 (proteasome activator subunit 2)
- PSMB7 (proteasome 20S subunit beta 7)
- UBB (ubiquitin B)
- OMA1 (OMA1 zinc metallopeptidase)
- PSMC4 (proteasome 26S subunit, ATPase 4)
- PSMB6 (proteasome 20S subunit beta 6)
- SEM1 (SEM1 26S proteasome subunit)
- PSMB4 (proteasome 20S subunit beta 4)
- PSMB5 (proteasome 20S subunit beta 5)
- PSMD7 (proteasome 26S subunit, non-ATPase 7)
- PSMA4 (proteasome 20S subunit alpha 4)
- PSMA1 (proteasome 20S subunit alpha 1)
- PSMD8 (proteasome 26S subunit, non-ATPase 8)
- PSMD2 (proteasome 26S subunit ubiquitin receptor, non-ATPase 2)
- PSMD4 (proteasome 26S subunit ubiquitin receptor, non-ATPase 4)
- ARHGAP10 (Rho GTPase activating protein 10)
- PSMB9 (proteasome 20S subunit beta 9)
- PSMB10 (proteasome 20S subunit beta 10)
- PSMC6 (proteasome 26S subunit, ATPase 6)
- PSMC1 (proteasome 26S subunit, ATPase 1)
- PSMA2 (proteasome 20S subunit alpha 2)
- PSMA7 (proteasome 20S subunit alpha 7)
- PSMD10 (proteasome 26S subunit, non-ATPase 10)
- PSMD11 (proteasome 26S subunit, non-ATPase 11)
- PSMD13 (proteasome 26S subunit, non-ATPase 13)
- MED12 (mediator complex subunit 12)
- PSMD14 (proteasome 26S subunit, non-ATPase 14)
- PSMA8 (proteasome 20S subunit alpha 8)
- PSMB11 (proteasome subunit beta 11)
- PSMD12 (proteasome 26S subunit, non-ATPase 12)
